# Driver genes in MT

Organism: Homo sapiens
Source: IntOGen compendium of mutational cancer drivers

Drivers (12):
- APC (APC regulator of Wnt signaling pathway): loss of function, (12% of 24 samples, HARTWIG_WGS_MT_2023)
- ARID1A (AT-rich interaction domain 1A): loss of function, (12% of 24 samples, HARTWIG_WGS_MT_2023)
- BIRC6 (baculoviral IAP repeat containing 6): loss of function, (8% of 24 samples, HARTWIG_WGS_MT_2023)
- FAT4 (FAT atypical cadherin 4): activating, (17% of 24 samples, HARTWIG_WGS_MT_2023)
- GRIN2A (glutamate ionotropic receptor NMDA type subunit 2A): activating, (12% of 24 samples, HARTWIG_WGS_MT_2023)
- IDH1 (isocitrate dehydrogenase (NADP(+)) 1): activating, (8% of 24 samples, HARTWIG_WGS_MT_2023)
- KRAS (KRas proto-oncogene, GTPase): activating, (8% of 24 samples, HARTWIG_WGS_MT_2023)
- LRP1B (LDL receptor related protein 1B): activating, (17% of 24 samples, HARTWIG_WGS_MT_2023)
- PTEN (phosphatase and tensin homolog): loss of function, (8% of 24 samples, HARTWIG_WGS_MT_2023)
- RB1 (RB transcriptional corepressor 1): loss of function, (8% of 24 samples, HARTWIG_WGS_MT_2023)
- SMARCD1 (SWI/SNF related BAF chromatin remodeling complex subunit D1): loss of function, (8% of 24 samples, HARTWIG_WGS_MT_2023)
- TP53 (tumor protein p53): loss of function, (50% of 24 samples, HARTWIG_WGS_MT_2023)

Parent terms: is a Cancer driver genes, all tumour types
